# Parp1 (poly (ADP-ribose) polymerase family, member 1)

Organism: Mus musculus
Source: RegNetwork

Targets (23):
L3mbtl2, Casp3, Cenpb, Xrcc6, Casp7, Brca1, Nanog, Dnmt1, Pou5f1, Pcna, Pola1, Smad4, Xrcc1, Mre11a, Ubc, Trim28, Pold1, Aurkb, Hdac2, Cdk9, Wrn, E2f1, Prkdc
